Plasmacytoid dendritic cell(pDC), Uterus
Homo sapiens, CellMarker 2.0

Cell Ontology: CL:0000784
Papers: Whole-Tissue Deconvolution and scRNAseq Analysis Identify Altered Endometrial Cellular Compositions and Functionality Associated With Endometriosis. Frontiers in immunology 2022 (PMID 35069565)
Tissue: Uterus
Condition: normal

Marker genes (2):
- CLIC3 (CLIC family member 3): experiment (PMID 35069565)
- SCT (secretin): experiment (PMID 35069565)
